central diabetes insipidus
Homo sapiens, DISEASES (Jensen lab), knowledge channel; confidence from 1 to 5

A diabetes insipidus that is characterized by polyuria and polydipsia due to a deficiency in vasopressin synthesis.

Identifier: DOID:0081055
Parent terms: is a diabetes insipidus

Genes annotated directly (1):
- AVP (arginine vasopressin): confidence 5, MedlinePlus
